Gene set: MP_ABSENT_PARATHYROID_GLANDS
Species: Mus musculus
Database: MSigDB 2026.2.Mm, Mammalian Phenotype Ontology
Description: missing the two small, paired endocrine glands, usually found embedded in the connective tissue capsule on the posterior surface of the thyroid gland, which secrete parathyroid hormone (PTH)
Exact source: MP:0000680

Members (9):
Aldh1a2, Chrd, Eya1, Gcm2, Hoxa1, Hoxa3, Pax9, Tbx1, Vegfa
